Organism: Homo sapiens
Source: DisGeNET, all sources
Class: Disease or Syndrome

Score 0.3 or more (2):
MPV17, PCDH15

Score 0.1 to 0.3 (4):
IL1B, IL6, TNF, SLC17A8

Disease: Cochlear Diseases
UMLS: C0009197
